Organism: Homo sapiens
Source: Enrichr library PheWeb 2019
Set type: genes mapped to variants associated with a trait
Resource: http://pheweb.sph.umich.edu/

Genes (33):
CHD7, TRIML1, STIM2, RAD18, SELENOP, TRH, ARAP1, NME8, SLC71A1, PIGT, SASS6, GHR, ZFHX4, ARHGAP22, HLA-E, ASB1, PDE2A, CLYBL, TPO, BCAS4, EPDR1, NCAM2, SQOR, CAV3, TENM2,
DSP, CA10, SNTG1, GCFC2, PPM1E, TMCO5A, COL25A1, RASGEF1B

Set: Myopia
